Apoptotic DNA damage
Homo sapiens, DisGeNET, all sources

UMLS: C1112338
Class: Disease or Syndrome

Score below 0.1, mostly text-mined (7):
PARP1, BCL2, CASP3, COL11A2, KLF6, FOXM1, TP53
